Organism: Homo sapiens
Source: Gene Ontology annotations
Aspect: biological process
Evidence codes: IEA electronic annotation; ISS sequence or structural similarity

Genes annotated directly (1):
- TPH1 (tryptophan hydroxylase 1): involved in, ISS; IEA

Further genes annotated to more specific terms (64):
- APOH (apolipoprotein H)
- APOE (apolipoprotein E)
- CPB2 (carboxypeptidase B2)
- ANO6 (anoctamin 6)
- EPHB2 (EPH receptor B2)
- SERPINF2 (serpin family F member 2)
- FAP (fibroblast activation protein alpha)
- KNG1 (kininogen 1)
- CD9 (CD9 molecule)
- SERPINE1 (serpin family E member 1)
- SH2B3 (SH2B adaptor protein 3)
- PDGFA (platelet derived growth factor subunit A)
- SERPINC1 (serpin family C member 1)
- F2RL1 (F2R like trypsin receptor 1)
- PLAU (plasminogen activator, urokinase)
- FGG (fibrinogen gamma chain)
- F2 (coagulation factor II, thrombin)
- F12 (coagulation factor XII)
- FGB (fibrinogen beta chain)
- F11 (coagulation factor XI)
- SERPINE2 (serpin family E member 2)
- PLG (plasminogen)
- CEACAM1 (CEA cell adhesion molecule 1)
- PDGFB (platelet derived growth factor subunit B)
- ST3GAL4 (ST3 beta-galactoside alpha-2,3-sialyltransferase 4)
- HPSE (heparanase)
- NFE2L2 (NFE2 like bZIP transcription factor 2)
- TSPAN8 (tetraspanin 8)
- TBXA2R (thromboxane A2 receptor)
- F2R (coagulation factor II thrombin receptor)
- PRKG1 (protein kinase cGMP-dependent 1)
- C1QTNF1 (C1q and TNF related 1)
- PROC (protein C, inactivator of coagulation factors Va and VIIIa)
- VTN (vitronectin)
- KLKB1 (kallikrein B1)
- CAV1 (caveolin 1)
- CD36 (CD36 molecule (CD36 blood group))
- THBS1 (thrombospondin 1)
- ADAMTS18 (ADAM metallopeptidase with thrombospondin type 1 motif 18)
- EDN1 (endothelin 1)
- EMILIN1 (elastin microfibril interfacer 1)
- ALOX12 (arachidonate 12-lipoxygenase, 12S type)
- TMX1 (thioredoxin related transmembrane protein 1)
- USF1 (upstream transcription factor 1)
- F7 (coagulation factor VII)
- PF4 (platelet factor 4)
- KRT1 (keratin 1)
- TFPI (tissue factor pathway inhibitor)
- PRKCD (protein kinase C delta)
- ENPP4 (ectonucleotide pyrophosphatase/phosphodiesterase 4)
- SERPINB2 (serpin family B member 2)
- FOXA2 (forkhead box A2)
- PLAUR (plasminogen activator, urokinase receptor)
- THBD (thrombomodulin)
- F3 (coagulation factor III, tissue factor)
- NOS3 (nitric oxide synthase 3)
- HRG (histidine rich glycoprotein)
- PLAT (plasminogen activator, tissue type)
- PDGFRA (platelet derived growth factor receptor alpha)
- EMILIN2 (elastin microfibril interfacer 2)
- GP1BA (glycoprotein Ib platelet subunit alpha)
- ADTRP (androgen dependent TFPI regulating protein)
- FGA (fibrinogen alpha chain)
- PRDX2 (peroxiredoxin 2)

GO term: regulation of hemostasis
Any process that modulates the frequency, rate or extent of hemostasis.
Identifier: GO:1900046
Parent terms: is a regulation of biological process; is a regulation of body fluid levels
Regulates: regulates hemostasis
Child terms with annotated genes: regulation of blood coagulation (64); negative regulation of hemostasis (41); positive regulation of hemostasis (26)
